Phenotype: viable vegetative cell population (part 2 of 16)
Species: Schizosaccharomyces pombe
Database: PomBase single-locus phenotype annotations
Description: A cell population phenotype in which cells in the population are viable in the vegetative growth phase of the life cycle.
Identifier: FYPO:0002060
Synonyms: viable cell population during vegetative growth
Parent terms: is a viable cell population
Child terms with annotated genes: slow vegetative cell population growth (453); decreased vegetative cell population growth (2666); normal vegetative cell population growth (1243); normal vegetative cell population growth rate (105)
Further genes annotated only to more specific terms: 364

Genes whose perturbation gives this phenotype, continued:
- hip1: hip1delta (deletion, microscopy) PMID:20473289; hip1delta (deletion, microscopy) PMID:23697806
- med10: med10delta (deletion, microscopy) PMID:20473289; med10delta (deletion, microscopy) PMID:23697806
- fma1: fma1delta (deletion, microscopy) PMID:20473289; fma1delta (deletion, microscopy) PMID:23697806
- gpc1 (transporter): gpc1delta (deletion, microscopy) PMID:20473289; gpc1delta (deletion, microscopy) PMID:23697806
- SPOM_SPAC9.07C: SPAC9.07cdelta (deletion, microscopy) PMID:20473289; SPAC9.07cdelta (deletion, microscopy) PMID:23697806
- SPOM_SPCC338.18 (uncharacterized protein): SPCC338.18delta (deletion, microscopy) PMID:20473289; SPCC338.18delta (deletion, microscopy) PMID:23697806
- dcc1: dcc1delta (deletion, microscopy) PMID:20473289; dcc1delta (deletion, microscopy) PMID:23697806
- rlc1: rlc1delta (deletion, microscopy) PMID:20473289; rlc1delta (deletion, microscopy) PMID:23697806; rlc1delta (deletion, cell growth assay) PMID:16615890; 3 more
- emc7: emc7delta (deletion, microscopy) PMID:20473289; emc7delta (deletion, microscopy) PMID:23697806
- npp106 (nucleoporin Npp106): npp106delta (deletion, microscopy) PMID:20473289; npp106delta (deletion, microscopy) PMID:23697806
- tvp23: tvp23delta (deletion, microscopy) PMID:20473289; tvp23delta (deletion, microscopy) PMID:23697806
- SPOM_SPBPB2B2.06C: efn1delta (deletion, microscopy) PMID:20473289; efn1delta (deletion, microscopy) PMID:23697806
- mam2: mam2delta (deletion, microscopy) PMID:20473289; mam2delta (deletion, microscopy) PMID:23697806; mam2delta (deletion, cell growth assay) PMID:1657593
- scn3: scn3delta (deletion, microscopy) PMID:20473289; scn3delta (deletion, microscopy) PMID:23697806
- dml1: dml1delta (deletion, microscopy) PMID:20473289; dml1delta (deletion, microscopy) PMID:23697806
- emc5: emc5delta (deletion, cell growth assay) PMID:27168121
- SPOM_SPAC212.02: SPAC212.02delta (deletion, microscopy) PMID:20473289; SPAC212.02delta (deletion, microscopy) PMID:23697806
- trm5: trm5delta (deletion, microscopy) PMID:20473289; trm5delta (deletion, microscopy) PMID:23697806
- SPOM_SPCC18.03: SPCC18.03delta (deletion, microscopy) PMID:20473289; SPCC18.03delta (deletion, microscopy) PMID:23697806
- ulp1: ulp1delta (deletion, microscopy) PMID:20473289; ulp1delta (deletion, microscopy) PMID:23697806
- arg12 (argininosuccinate synthase): arg12delta (deletion, microscopy) PMID:20473289; arg12delta (deletion, microscopy) PMID:23697806; arg12delta (deletion, cell growth assay) PMID:12618370
- ppk33: ppk33delta (deletion, microscopy) PMID:20473289; ppk33delta (deletion, microscopy) PMID:23697806; ppk33delta (deletion, cell growth assay) PMID:16615890
- ero11: ero11delta (deletion, microscopy) PMID:20473289; ero11delta (deletion, microscopy) PMID:23697806
- tea2: tea2delta (deletion, microscopy) PMID:20473289; tea2delta (deletion, microscopy) PMID:23697806; tea2N-GFP-myo52C (fusion_or_chimera, Not assayed or wild type, cell growth assay) PMID:22137473
- tim13: tim13delta (deletion, microscopy) PMID:20473289; tim13delta (deletion, microscopy) PMID:23697806
- hub1: hub1delta73 (partial_amino_acid_deletion, Not assayed or wild type, cell growth assay) PMID:15620657; hub1-GG (amino_acid_deletion_and_mutation, Not assayed or wild type, cell growth assay) PMID:15620657; hub1-4 (nucleotide_mutation, Not assayed or wild type, cell growth assay) PMID:15620657; 4 more
- SPOM_SPBC21B10.02: SPBC21B10.02delta (deletion, microscopy) PMID:20473289; SPBC21B10.02delta (deletion, microscopy) PMID:23697806
- wdr7: wdr7delta (deletion, microscopy) PMID:20473289; wdr7delta (deletion, microscopy) PMID:23697806
- SPOM_SPAC23D3.03C (GTPase-activating protein): SPAC23D3.03cdelta (deletion, microscopy) PMID:20473289; SPAC23D3.03cdelta (deletion, microscopy) PMID:23697806
- SPOM_SPAC922.05C (transporter): SPAC922.05cdelta (deletion, microscopy) PMID:20473289; SPAC922.05cdelta (deletion, microscopy) PMID:23697806
- SPOM_SPAC5H10.03: SPAC5H10.03delta (deletion, microscopy) PMID:20473289; SPAC5H10.03delta (deletion, microscopy) PMID:23697806
- SPOM_SPCC24B10.18: SPCC24B10.18delta (deletion, microscopy) PMID:20473289; SPCC24B10.18delta (deletion, microscopy) PMID:23697806
- cbl1: cbl1delta (deletion, microscopy) PMID:20473289; cbl1delta (deletion, microscopy) PMID:23697806
- gto1 (alpha-glucosidase): gto1delta (deletion, microscopy) PMID:20473289; gto1delta (deletion, microscopy) PMID:23697806
- bud6: bud6delta (deletion, microscopy) PMID:20473289; bud6delta (deletion, microscopy) PMID:23697806
- rad3: rad3delta (deletion, microscopy) PMID:20473289; rad3delta (deletion, microscopy) PMID:23697806; rad3delta (deletion, cell growth assay) PMID:12724426; 1 more
- dnf2: dnf2delta (deletion, microscopy) PMID:20473289; dnf2delta (deletion, microscopy) PMID:23697806
- mei4: mei4delta (deletion, microscopy) PMID:20473289; mei4delta (deletion, microscopy) PMID:23697806; mei4delta (deletion, cell growth assay) PMID:9528784
- ace2 (DNA-binding transcription factor Ace2): ace2delta (deletion, microscopy) PMID:20473289; ace2delta (deletion, microscopy) PMID:23697806
- SPOM_SPCC306.11: SPCC306.11delta (deletion, microscopy) PMID:20473289; SPCC306.11delta (deletion, microscopy) PMID:23697806; SPCC306.11delta (deletion, cell growth assay) PMID:16615890
- lkh1 (dual-specificity): lkh1delta (deletion, microscopy) PMID:20473289; lkh1delta (deletion, microscopy) PMID:23697806; lkh1delta (deletion, cell growth assay) PMID:10629038; 1 more
- mug35: mug35delta (deletion, microscopy) PMID:20473289; mug35delta (deletion, microscopy) PMID:23697806
- cti1: cti1delta (deletion, microscopy) PMID:23697806
- SPOM_SPCC777.02: SPCC777.02delta (deletion, microscopy) PMID:20473289; SPCC777.02delta (deletion, microscopy) PMID:23697806
- atg2: atg2delta (deletion, microscopy) PMID:20473289; atg2delta (deletion, microscopy) PMID:23697806
- SPOM_SPAC2F3.05C: SPAC2F3.05cdelta (deletion, microscopy) PMID:20473289; SPAC2F3.05cdelta (deletion, microscopy) PMID:23697806
- rps1402: rps1402delta (deletion, microscopy) PMID:20473289; rps1402delta (deletion, microscopy) PMID:23697806
- mug106: mug106delta (deletion, microscopy) PMID:20473289; mug106delta (deletion, microscopy) PMID:23697806
- pka1 (cAMP-dependent protein kinase catalytic subunit Pka1): pka1delta (deletion, microscopy) PMID:20473289; pka1delta (deletion, microscopy) PMID:23697806; pka1delta (deletion, cell growth assay) PMID:12618370
- atx1: atx1delta (deletion, microscopy) PMID:20473289; atx1delta (deletion, microscopy) PMID:23697806
- gor2: gor2delta (deletion, microscopy) PMID:20473289; gor2delta (deletion, microscopy) PMID:23697806
- SPOM_SPAC9G1.07: SPAC9G1.07delta (deletion, microscopy) PMID:20473289; SPAC9G1.07delta (deletion, microscopy) PMID:23697806
- ase1: ase1delta (deletion, microscopy) PMID:20473289; ase1delta (deletion, microscopy) PMID:23697806; ase1delta (deletion, cell growth assay) PMID:15647375
- rpl1603: rpl1603delta (deletion, microscopy) PMID:20473289; rpl1603delta (deletion, microscopy) PMID:23697806
- SPOM_SPAC2H10.01: SPAC2H10.01delta (deletion, microscopy) PMID:20473289; SPAC2H10.01delta (deletion, microscopy) PMID:23697806
- ksp1: ksp1delta (deletion, microscopy) PMID:20473289; ksp1delta (deletion, microscopy) PMID:23697806
- bun107: bun107delta (deletion, microscopy) PMID:20473289; bun107delta (deletion, microscopy) PMID:23697806
- sin1: sin1delta (deletion, microscopy) PMID:20473289; sin1delta (deletion, microscopy) PMID:23697806; sin1delta (deletion, cell growth assay) PMID:10428959
- SPOM_SPAC5H10.04: SPAC5H10.04delta (deletion, microscopy) PMID:20473289; SPAC5H10.04delta (deletion, microscopy) PMID:23697806
- SPOM_SPAC11D3.10: SPAC11D3.10delta (deletion, microscopy) PMID:20473289; SPAC11D3.10delta (deletion, microscopy) PMID:23697806
- rqh1: rqh1-h2 (partial_amino_acid_deletion, microscopy) PMID:11864600; rqh1delta (deletion, microscopy) PMID:20473289; rqh1delta (deletion, microscopy) PMID:23697806; 3 more
- SPOM_SPCC24B10.02C: SPCC24B10.02cdelta (deletion, microscopy) PMID:20473289; SPCC24B10.02cdelta (deletion, microscopy) PMID:23697806
- hst4 (histone deacetylase, Sirtuin family, NAD-dependent Hst4): hst4delta (deletion, microscopy) PMID:20473289; hst4delta (deletion, microscopy) PMID:23697806
- num1: num1delta (deletion, microscopy) PMID:20473289; num1delta (deletion, microscopy) PMID:23697806; num1delta (deletion, cell growth assay) PMID:16615890
- nta1: nta1delta (deletion, microscopy) PMID:20473289; nta1delta (deletion, microscopy) PMID:23697806; nta1delta (deletion, cell growth assay) PMID:16615890
- fmd3: fmd3delta (deletion, microscopy) PMID:20473289; fmd3delta (deletion, microscopy) PMID:23697806
- SPOM_SPACUNK4.15: SPACUNK4.15delta (deletion, microscopy) PMID:20473289; SPACUNK4.15delta (deletion, microscopy) PMID:23697806
- SPOM_SPBPB10D8.05C (transporter): ssu2delta (deletion, microscopy) PMID:20473289; ssu2delta (deletion, microscopy) PMID:23697806
- mic10: mic10delta (deletion, microscopy) PMID:20473289; mic10delta (deletion, microscopy) PMID:23697806
- pus2: pus2delta (deletion, microscopy) PMID:20473289; pus2delta (deletion, microscopy) PMID:23697806
- rnh203: rnh203delta (deletion, microscopy) PMID:20473289; rnh203delta (deletion, microscopy) PMID:23697806
- cgs1: cgs1delta (deletion, microscopy) PMID:20473289; cgs1delta (deletion, microscopy) PMID:23697806
- kap123: kap123delta (deletion, microscopy) PMID:20473289; kap123delta (deletion, microscopy) PMID:23697806; kap123delta (deletion, cell growth assay) PMID:15116432
- SPOM_SPCC1494.08C: SPCC1494.08cdelta (deletion, microscopy) PMID:20473289; SPCC1494.08cdelta (deletion, microscopy) PMID:23697806
- siw14: siw14delta (deletion, microscopy) PMID:20473289; siw14delta (deletion, microscopy) PMID:23697806
- fml2 (ATP-dependent 3'-5'-directionality DNA helicase fml2): fml2delta (deletion, microscopy) PMID:20473289; fml2delta (deletion, microscopy) PMID:23697806
- SPOM_SPBC14F5.10C: SPBC14F5.10cdelta (deletion, microscopy) PMID:20473289; SPBC14F5.10cdelta (deletion, microscopy) PMID:23697806
- cut3: cut3-T86A (amino_acid_mutation, Not assayed or wild type, cell growth assay) PMID:10485849; cut3-T51A (amino_acid_mutation, Not assayed or wild type, cell growth assay) PMID:10485849; cut3-477 (amino_acid_mutation, Not assayed or wild type, cell growth assay) PMID:7957061; 1 more
- aph1 (bis(5'-nucleosidyl)-tetraphosphatase): aph1delta (deletion, microscopy) PMID:20473289; aph1delta (deletion, microscopy) PMID:23697806
- SPOM_SPAC806.06C: SPAC806.06cdelta (deletion, cell growth assay) PMID:16615890
- SPOM_SPBC16G5.19: SPBC16G5.19delta (deletion, cell growth assay) PMID:20519959; SPBC16G5.19delta (deletion, cell growth assay) PMID:27168121
- csn4: csn4delta (deletion, microscopy) PMID:20473289; csn4delta (deletion, microscopy) PMID:23697806; csn4delta (deletion, cell growth assay) PMID:12618370
- are1: are1delta (deletion, microscopy) PMID:20473289; are1delta (deletion, microscopy) PMID:23697806
- glo2: glo2delta (deletion, microscopy) PMID:20473289; glo2delta (deletion, microscopy) PMID:23697806
- ado1: ado1delta (deletion, microscopy) PMID:20473289; ado1delta (deletion, microscopy) PMID:23697806
- rpl902 (60S ribosomal protein L9): rpl902delta (deletion, microscopy) PMID:20473289; rpl902delta (deletion, microscopy) PMID:23697806
- dbp3: dbp3delta (deletion, microscopy) PMID:20473289; dbp3delta (deletion, microscopy) PMID:23697806
- ftm1: ftm1delta (deletion, microscopy) PMID:20473289; ftm1delta (deletion, microscopy) PMID:23697806
- sif2: sif2delta (deletion, microscopy) PMID:20473289; sif2delta (deletion, microscopy) PMID:23697806
- alg14: alg14delta (deletion, microscopy) PMID:20473289; alg14delta (deletion, microscopy) PMID:23697806
- gcn1: gcn1delta (deletion, microscopy) PMID:20473289; gcn1delta (deletion, microscopy) PMID:23697806
- rrf1: rrf1delta (deletion, microscopy) PMID:20473289; rrf1delta (deletion, microscopy) PMID:23697806
- SPOM_SPBC83.12: SPBC83.12delta (deletion, microscopy) PMID:20473289; SPBC83.12delta (deletion, microscopy) PMID:23697806
- clu1: clu1delta (deletion, microscopy) PMID:20473289; clu1delta (deletion, microscopy) PMID:23697806
- thi1: thi1delta (deletion, microscopy) PMID:20473289; thi1delta (deletion, microscopy) PMID:23697806; thi1delta (deletion, cell growth assay) PMID:8163491
- wis1: wis1-DD (amino_acid_mutation, Not assayed or wild type, cell growth assay) PMID:9614178; wis1delta (deletion, microscopy) PMID:20473289; wis1delta (deletion, microscopy) PMID:23697806; 2 more
- SPOM_SPAC1F12.04C (uncharacterized protein): SPAC1F12.04cdelta (deletion, microscopy) PMID:20473289; SPAC1F12.04cdelta (deletion, microscopy) PMID:23697806
- pom34: pom34delta (deletion, microscopy) PMID:20473289; pom34delta (deletion, microscopy) PMID:23697806; pom34delta (deletion, cell growth assay) PMID:24637836
- bud22: bud22delta (deletion, microscopy) PMID:20473289; bud22delta (deletion, microscopy) PMID:23697806
- nab2: nab2delta (deletion, microscopy) PMID:20473289; nab2delta (deletion, microscopy) PMID:23697806; nab2::kanMX6 (disruption, Null, cell growth assay) PMID:24081329
- atg13 (autophagy-associated protein kinase regulatory subunit Atg13): atg13delta (deletion, microscopy) PMID:20473289; atg13delta (deletion, microscopy) PMID:23697806
- SPOM_SPAC22F8.03C: SPAC22F8.03cdelta (deletion, microscopy) PMID:20473289; SPAC22F8.03cdelta (deletion, microscopy) PMID:23697806
- fzo1: fzo1delta (deletion, microscopy) PMID:20473289; fzo1delta (deletion, microscopy) PMID:23697806
- mnl1: mnl1delta (deletion, microscopy) PMID:20473289; mnl1delta (deletion, microscopy) PMID:23697806
- wpl1 (WAPL family protein): wpl1delta (deletion, microscopy) PMID:20473289; wpl1delta (deletion, microscopy) PMID:23697806; wpl1delta (deletion, cell growth assay) PMID:12618370; 2 more
- pabp (major poly(A) binding protein Pabp/Pab1): pabpdelta (deletion, microscopy) PMID:23697806
- SPOM_SPAC25B8.08: SPAC25B8.08delta (deletion, microscopy) PMID:20473289; SPAC25B8.08delta (deletion, microscopy) PMID:23697806
- sei1: sei1delta (deletion, microscopy) PMID:20473289; sei1delta (deletion, microscopy) PMID:23697806
- irs4: irs4delta (deletion, microscopy) PMID:20473289; irs4delta (deletion, microscopy) PMID:23697806
- shf1: shf1delta (deletion, microscopy) PMID:20473289; shf1delta (deletion, microscopy) PMID:23697806
- SPOM_SPBPJ4664.02: SPBPJ4664.02delta (deletion, microscopy) PMID:20473289; SPBPJ4664.02delta (deletion, microscopy) PMID:23697806
- SPOM_SPCC1393.12: SPCC1393.12delta (deletion, microscopy) PMID:20473289; SPCC1393.12delta (deletion, microscopy) PMID:23697806
- erv2: erv2delta (deletion, microscopy) PMID:20473289; erv2delta (deletion, microscopy) PMID:23697806
- nhm1: nhm1delta (deletion, microscopy) PMID:20473289; nhm1delta (deletion, microscopy) PMID:23697806
- oxr1: oxr1delta (deletion, microscopy) PMID:20473289; oxr1delta (deletion, microscopy) PMID:23697806; oxr1delta (deletion, cell growth assay) PMID:16615890
- rec7: rec7delta (deletion, microscopy) PMID:20473289; rec7delta (deletion, microscopy) PMID:23697806
- spc2: spc2delta (deletion, microscopy) PMID:20473289; spc2delta (deletion, microscopy) PMID:23697806
- tif51: tif51delta (deletion, microscopy) PMID:20473289; tif51delta (deletion, microscopy) PMID:23697806
- rpl102: rpl102delta (deletion, microscopy) PMID:20473289; rpl102delta (deletion, microscopy) PMID:23697806
- cyp8: cyp8delta (deletion, microscopy) PMID:20473289; cyp8delta (deletion, microscopy) PMID:23697806
- SPOM_SPAC637.03 (uncharacterized protein): SPAC637.03delta (deletion, microscopy) PMID:20473289; SPAC637.03delta (deletion, microscopy) PMID:23697806
- kti12 (elongator complex-associated protein Kti2): kti12delta (deletion, microscopy) PMID:20473289; kti12delta (deletion, microscopy) PMID:23697806
- cts2: cts2delta (deletion, microscopy) PMID:20473289; cts2delta (deletion, microscopy) PMID:23697806
- mrm1: mrm1delta (deletion, microscopy) PMID:20473289; mrm1delta (deletion, microscopy) PMID:23697806
- sty1: sty1delta (deletion, microscopy) PMID:20473289; sty1delta (deletion, microscopy) PMID:23697806; sty1delta (deletion, cell growth assay) PMID:7657164; 2 more
- sec8 (exocyst complex subunit Exo4): sec8-1 (partial_amino_acid_deletion, Not assayed or wild type, cell growth assay) PMID:24947517
- tom70: tom70delta (deletion, microscopy) PMID:20473289; tom70delta (deletion, microscopy) PMID:23697806
- skb1: skb1delta (deletion, microscopy) PMID:20473289; skb1delta (deletion, microscopy) PMID:23697806; skb1delta (deletion, cell growth assay) PMID:8943016
- swi5: swi5delta (deletion, cell growth assay) PMID:16615890
- eaf1: eaf1delta (deletion, microscopy) PMID:20473289; eaf1delta (deletion, microscopy) PMID:23697806; eaf1delta (deletion, cell growth assay) PMID:17150956
- qtr2: qtr2delta (deletion, microscopy) PMID:20473289; qtr2delta (deletion, microscopy) PMID:23697806; qtr2delta (deletion, cell growth assay) PMID:27168121
- vps41: vps41delta (deletion, microscopy) PMID:20473289; vps41delta (deletion, microscopy) PMID:23697806
- fub2: fub2delta (deletion, microscopy) PMID:20473289; fub2delta (deletion, microscopy) PMID:23697806
- pth4: pth4delta (deletion, microscopy) PMID:20473289; pth4delta (deletion, microscopy) PMID:23697806
- amk2: amk2delta (deletion, microscopy) PMID:20473289; amk2delta (deletion, microscopy) PMID:23697806
- ofd1: ofd1delta (deletion, microscopy) PMID:20473289; ofd1delta (deletion, microscopy) PMID:23697806
- cox16: cox16delta (deletion, microscopy) PMID:20473289; cox16delta (deletion, microscopy) PMID:23697806
- iec1 (Ino80 complex subunit Iec1): iec1delta (deletion, microscopy) PMID:20473289; iec1delta (deletion, microscopy) PMID:23697806
- SPOM_SPCC1739.08C: SPCC1739.08cdelta (deletion, microscopy) PMID:20473289; SPCC1739.08cdelta (deletion, microscopy) PMID:23697806
- nsk1: nsk1delta (deletion, microscopy) PMID:20473289; nsk1delta (deletion, microscopy) PMID:23697806
- sck2: sck2delta (deletion, microscopy) PMID:20473289; sck2delta (deletion, microscopy) PMID:23697806
- SPOM_SPBC800.11 (inosine-uridine-preferring nucleoside hydrolase): SPBC800.11delta (deletion, microscopy) PMID:20473289; SPBC800.11delta (deletion, microscopy) PMID:23697806
- vip1: vip1delta (deletion, microscopy) PMID:20473289; vip1delta (deletion, microscopy) PMID:23697806
- rps2601 (40S ribosomal protein eS26): rps2601delta (deletion, microscopy) PMID:20473289; rps2601delta (deletion, microscopy) PMID:23697806; rps2601delta (deletion, cell growth assay) PMID:27168121
- wtf7: wtf7delta (deletion, microscopy) PMID:20473289; wtf7delta (deletion, cell growth assay) PMID:32032353
- lcf1: lcf1delta (deletion, microscopy) PMID:20473289; lcf1delta (deletion, microscopy) PMID:23697806
- SPOM_SPAC26F1.07 (NADPH-dependent aldo-keto reductase): SPAC26F1.07delta (deletion, microscopy) PMID:20473289; SPAC26F1.07delta (deletion, microscopy) PMID:23697806
- mug147: mug147delta (deletion, microscopy) PMID:20473289; mug147delta (deletion, microscopy) PMID:23697806
- rga8: rga8delta (deletion, microscopy) PMID:20473289; rga8delta (deletion, microscopy) PMID:23697806; rga8delta (deletion, cell growth assay) PMID:21885283; 1 more
- fin1: fin1delta (deletion, microscopy) PMID:20473289; fin1delta (deletion, microscopy) PMID:23697806; fin1delta (deletion, cell growth assay) PMID:9490640
- pof3: pof3delta (deletion, microscopy) PMID:20473289; pof3delta (deletion, microscopy) PMID:23697806
- snx41: snx41delta (deletion, microscopy) PMID:20473289; snx41delta (deletion, microscopy) PMID:23697806
- res2: res2-J3 (partial_amino_acid_deletion, microscopy) PMID:11864600; res2-G1 (amino_acid_mutation, microscopy) PMID:11864600; res2delta (deletion, microscopy) PMID:20473289; 2 more
- avt3: avt3delta (deletion, microscopy) PMID:20473289; avt3delta (deletion, microscopy) PMID:23697806
- vrp1: vrp1delta (deletion, microscopy) PMID:20473289; vrp1delta (deletion, microscopy) PMID:23697806
- sid2 (serine/threonine protein kinase (NDR family) Sid2): sid2-SB12 (unknown, Not assayed or wild type, cell growth assay) PMID:9649519; sid2-250 (amino_acid_mutation, Not assayed or wild type, cell growth assay) PMID:9649519
- SPOM_SPCC132.03: SPCC132.03delta (deletion, microscopy) PMID:20473289; SPCC132.03delta (deletion, microscopy) PMID:23697806
- ptf1: ptf1delta (deletion, microscopy) PMID:20473289; ptf1delta (deletion, microscopy) PMID:23697806
- mrs3: mrs3delta (deletion, microscopy) PMID:20473289; mrs3delta (deletion, microscopy) PMID:23697806
- med13: med13delta (deletion, microscopy) PMID:20473289; med13delta (deletion, microscopy) PMID:23697806
- tsr402 (SSU-rRNA maturation Tsr4 family protein): tsr402delta (deletion, microscopy) PMID:20473289; tsr402delta (deletion, microscopy) PMID:23697806; tsr402delta (deletion, cell growth assay) PMID:12618370
- spn3: spn3delta (deletion, microscopy) PMID:20473289; spn3delta (deletion, microscopy) PMID:23697806; spn3delta (deletion, microscopy) PMID:15385632; 1 more
- gid5: gid5delta (deletion, microscopy) PMID:20473289; gid5delta (deletion, microscopy) PMID:23697806
- mat1-Mc: mat1-Mcdelta (deletion, microscopy) PMID:20473289; mat1-Mcdelta (deletion, cell growth assay) PMID:20519959
- atp7: atp7delta (deletion, microscopy) PMID:20473289; atp7delta (deletion, microscopy) PMID:23697806
- plr1: plr1delta (deletion, microscopy) PMID:20473289; plr1delta (deletion, microscopy) PMID:23697806; plr1delta (deletion, cell growth assay) PMID:15047724
- SPOM_SPBPB2B2.05: SPBPB2B2.05delta (deletion, microscopy) PMID:20473289; SPBPB2B2.05delta (deletion, microscopy) PMID:23697806
- sul2 (sulfate transporter): sul2delta (deletion, microscopy) PMID:20473289; sul2delta (deletion, microscopy) PMID:23697806
- SPOM_SPBP8B7.26: SPBP8B7.26delta (deletion, microscopy) PMID:20473289; SPBP8B7.26delta (deletion, microscopy) PMID:23697806
- tgp1: tgp1delta (deletion, microscopy) PMID:20473289; tgp1delta (deletion, microscopy) PMID:23697806; tgp1delta (deletion, cell growth assay) PMID:12618370
- sdu1: sdu1delta (deletion, microscopy) PMID:20473289; sdu1delta (deletion, microscopy) PMID:23697806
- otg1 (alpha-1,3-galactosyltransferase Otg1): otg1delta (deletion, microscopy) PMID:20473289; otg1delta (deletion, microscopy) PMID:23697806
- apl4: apl4delta (deletion, microscopy) PMID:20473289; apl4delta (deletion, microscopy) PMID:23697806
- oxa102: oxa102delta (deletion, microscopy) PMID:20473289; oxa102delta (deletion, microscopy) PMID:23697806; oxa102delta (deletion, cell growth assay) PMID:10712694
- sce3: sce3delta (deletion, microscopy) PMID:20473289; sce3delta (deletion, microscopy) PMID:23697806
- slm1 (cytoskeletal signaling protein): slm1delta (deletion, microscopy) PMID:20473289; slm1delta (deletion, microscopy) PMID:23697806
- SPOM_SPAC8E11.05C: laa2delta (deletion, microscopy) PMID:20473289; laa2delta (deletion, microscopy) PMID:23697806
- SPOM_SPCC63.06: wdr89delta (deletion, microscopy) PMID:20473289; wdr89delta (deletion, microscopy) PMID:23697806
- SPOM_SPBC19G7.18C (uncharacterized protein): mrx17delta (deletion, microscopy) PMID:20473289; mrx17delta (deletion, microscopy) PMID:23697806
- ubi4: ubi4delta (deletion, microscopy) PMID:20473289; ubi4delta (deletion, microscopy) PMID:23697806; ubi4delta (deletion, cell growth assay) PMID:10623474
- SPOM_SPAC186.06: SPAC186.06delta (deletion, microscopy) PMID:20473289; SPAC186.06delta (deletion, microscopy) PMID:23697806
- pdi4: pdi4delta (deletion, microscopy) PMID:20473289; pdi4delta (deletion, microscopy) PMID:23697806
- ght8: ght8delta (deletion, microscopy) PMID:20473289; ght8delta (deletion, microscopy) PMID:23697806
- emc10 (protein Emc10): emc10delta (deletion, microscopy) PMID:20473289; emc10delta (deletion, microscopy) PMID:23697806
- ppk9: ppk9delta (deletion, microscopy) PMID:20473289; ppk9delta (deletion, microscopy) PMID:23697806
- nup82: nup82delta (deletion, microscopy) PMID:20473289; nup82delta (deletion, microscopy) PMID:23697806
- tif308: tif308delta (deletion, microscopy) PMID:20473289; tif308delta (deletion, microscopy) PMID:23697806
- syp1: syp1delta (deletion, microscopy) PMID:20473289; syp1delta (deletion, microscopy) PMID:23697806; syp1delta (deletion, cell growth assay) PMID:21885283
- get3: get3delta (deletion, microscopy) PMID:20473289; get3delta (deletion, microscopy) PMID:23697806
- acl1: acl1delta (deletion, microscopy) PMID:20473289; acl1delta (deletion, microscopy) PMID:23697806
- jnm1: jnm1delta (deletion, microscopy) PMID:20473289; jnm1delta (deletion, microscopy) PMID:23697806
- cid11: cid11delta (deletion, microscopy) PMID:20473289; cid11delta (deletion, microscopy) PMID:23697806; cid11delta (deletion, cell growth assay) PMID:12618370
- efm6: efm6delta (deletion, microscopy) PMID:20473289; efm6delta (deletion, microscopy) PMID:23697806
- emc3: emc3delta (deletion, microscopy) PMID:20473289; emc3delta (deletion, microscopy) PMID:23697806
- cox12: cox12delta (deletion, microscopy) PMID:20473289; cox12delta (deletion, microscopy) PMID:23697806
- ftm2: ftm2delta (deletion, microscopy) PMID:20473289; ftm2delta (deletion, microscopy) PMID:23697806
- png1: png1delta (deletion, microscopy) PMID:20473289; png1delta (deletion, microscopy) PMID:23697806
- SPOM_SPBC1198.03C: SPBC1198.03cdelta (deletion, microscopy) PMID:20473289; SPBC1198.03cdelta (deletion, microscopy) PMID:23697806
- rox3: rox3delta (deletion, microscopy) PMID:20473289; rox3delta (deletion, microscopy) PMID:23697806
- SPOM_SPCC1494.01: SPCC1494.01delta (deletion, microscopy) PMID:20473289; SPCC1494.01delta (deletion, microscopy) PMID:23697806
- erm1: erm1delta (deletion, microscopy) PMID:20473289; erm1delta (deletion, microscopy) PMID:23697806
- byr3: byr3delta (deletion, microscopy) PMID:20473289; byr3delta (deletion, microscopy) PMID:23697806
- vps32: vps32delta (deletion, microscopy) PMID:20473289; vps32delta (deletion, microscopy) PMID:23697806
- mug151: mug151delta (deletion, microscopy) PMID:20473289; mug151delta (deletion, microscopy) PMID:23697806
- avl9: avl9delta (deletion, microscopy) PMID:20473289; avl9delta (deletion, microscopy) PMID:23697806
- cdc27: cdc27-222-372 (partial_amino_acid_deletion, Not assayed or wild type, cell growth assay) PMID:12124382; cdc27-242-372 (partial_amino_acid_deletion, Not assayed or wild type, cell growth assay) PMID:12124382; cdc27-282-372 (partial_amino_acid_deletion, Not assayed or wild type, cell growth assay) PMID:12124382; 10 more
- tos4: tos4delta (deletion, microscopy) PMID:20473289; tos4delta (deletion, microscopy) PMID:23697806
- SPOM_SPBC577.11: SPBC577.11delta (deletion, microscopy) PMID:20473289; SPBC577.11delta (deletion, microscopy) PMID:23697806
- apl5: apl5delta (deletion, microscopy) PMID:20473289; apl5delta (deletion, microscopy) PMID:23697806
- SPOM_SPAC3H8.08C: SPAC3H8.08cdelta (deletion, microscopy) PMID:20473289; SPAC3H8.08cdelta (deletion, microscopy) PMID:23697806
- mug58: mug58delta (deletion, microscopy) PMID:20473289; mug58delta (deletion, microscopy) PMID:23697806
- cmc1: cmc2delta (deletion, microscopy) PMID:20473289; cmc2delta (deletion, microscopy) PMID:23697806
- SPOM_SPCC1183.02: SPCC1183.02delta (deletion, microscopy) PMID:20473289; SPCC1183.02delta (deletion, microscopy) PMID:23697806
- sor1: sor1delta (deletion, microscopy) PMID:20473289; sor1delta (deletion, microscopy) PMID:23697806
- SPOM_SPBC409.18: SPBC409.18delta (deletion, microscopy) PMID:20473289; SPBC409.18delta (deletion, microscopy) PMID:23697806
- dip1: dip1delta (deletion, microscopy) PMID:20473289; dip1delta (deletion, microscopy) PMID:23697806; dip1delta (deletion, cell growth assay) PMID:21620704
- rad2: rad2delta (deletion, microscopy) PMID:20473289; rad2delta (deletion, microscopy) PMID:23697806
- apm3: apm3delta (deletion, microscopy) PMID:20473289; apm3delta (deletion, microscopy) PMID:23697806
- SPOM_SPBC30D10.14: SPBC30D10.14delta (deletion, microscopy) PMID:20473289; SPBC30D10.14delta (deletion, microscopy) PMID:23697806
- ste6: ste6delta (deletion, microscopy) PMID:20473289; ste6delta (deletion, microscopy) PMID:23697806
- SPOM_SPAC630.06C: sni445delta (deletion, microscopy) PMID:20473289; sni445delta (deletion, microscopy) PMID:23697806
- SPOM_SPAC977.03: SPAC977.03delta (deletion, microscopy) PMID:20473289; SPAC977.03delta (deletion, microscopy) PMID:23697806
- SPOM_SPCC622.02: SPCC622.02delta (deletion, cell growth assay) PMID:16615890
- ubp9: ubp9delta (deletion, microscopy) PMID:20473289; ubp9delta (deletion, microscopy) PMID:23697806
- nse5: nse5delta (deletion, microscopy) PMID:20473289; nse5delta (deletion, microscopy) PMID:23697806
- fsh2: fsh2delta (deletion, microscopy) PMID:20473289; fsh2delta (deletion, microscopy) PMID:23697806
- mok11: mok11delta (deletion, microscopy) PMID:20473289; mok11delta (deletion, microscopy) PMID:23697806; mok11delta (deletion, cell growth assay) PMID:10087262
- SPOM_SPBC215.11C: SPBC215.11cdelta (deletion, microscopy) PMID:20473289; SPBC215.11cdelta (deletion, microscopy) PMID:23697806
- omh6: omh6delta (deletion, microscopy) PMID:20473289; omh6delta (deletion, microscopy) PMID:23697806; omh6delta (deletion, cell growth assay) PMID:27168121
- cgr1: cgr1delta (deletion, microscopy) PMID:20473289; cgr1delta (deletion, microscopy) PMID:23697806
- cid1: cid1delta (deletion, microscopy) PMID:20473289; cid1delta (deletion, microscopy) PMID:23697806
